DRAP1 (DR1 associated protein 1)
Homo sapiens, ChEA3 tissue library, cervix

Content: genes co-expressed with the factor in samples of this tissue

Co-expressed genes (300):
MAP7D1 CALM3 PDLIM1 BICD2 RGS14 UBTD1 SFN PPP1CA P2RY2 PPARD FKBP1A BCL2L1 CENPB PSMD2 EFNB1 MDFI MICAL2 BAK1 FAM219A CDC42EP5 TOX2 SEMA7A TP63 TMBIM1 RTKN
TACSTD2 CCND1 AFAP1L2 PXN CAPN1 CLDN7 GIPC1 LMNB2 TUBB6 FAM3C2P TRNP1 SOX9 BAIAP2L2 HMCES ACTN1 CDH3 LRRC8A AP1S1 AP1M2 CDC50B BLCAP VSTM2L EMP1 CDCA4 SPINT2
CBLC NHLRC1 PORCN KDF1 ACTG1P11 ACTG1P2 AC004556.1 PLXNA2 BNC1 INKA1 CAV1 GSTP1 SHB SERINC2 PTPN1 UAP1 OVOL2 CGB7 TMEM125 RHOC COL17A1 TMEM171 LHX6 ALCAM SERPINB7
IGFBPL1 CTNND1 C1orf116 CDK2AP2 SOX15 OCIAD2 GPR39 CFL1 GPAT2 LAMB3 SNRPFP1 SERPINB5 STEAP1 RGS20 EVA1A HCG4 APCDD1L S100A14 GOLT1A ACTB BEX2 RAB38 PYGB CNTNAP3P2 EDARADD
STEAP1B ANKRD20A10P TSPAN1 CAP1 EPCAM ASIC2 CTSV CANT1 CAV2 RAB7A ITGA6 PPP1R14C DAB2IP AP2M1 YWHAE NPBWR1 CST6 SLC2A9 ARF6 PREP SLFN13 CAMK2N1 ADGRF4 LAMC2 RP11-432N13.2
EFNB2 TTLL11 MAJIN PIAS3 AL021546.6 SH2D5 FAM3C KRT5 ALDH1A3 HMGA1P1 GALNT3 PEA15 C14orf39 NET1 SLC9A1 ELFN2 SRC MATN3 CYP24A1 GALNT14 EHF TJP2 PIP4K2C FGFBP1 CRIP2
ZBED2 AFAP1L1 TAX1BP3 INPP4B RSPO4 NAA20 PAK2 ARL4C BEX1 CAVIN1 F3 CDHR1 LHX1 PPP4R4 COL22A1 STAU1 ANXA2 PEAR1 ARSI MYH16 RPS26P4 CYGB CDK5R1 CGB8 KCNQ5
NDFIP2 CLIC1 FLRT3 IGF2BP2 SHC1 GCK PRNP ESRP1 YWHAZ ITGB6 C2CD4C RP11-343C2.11 GPR68 RP11-402P6.12 VASP DCUN1D5 NTF4 GJB3 AD000091.3 INSYN2B TNFRSF6B GINS1 ARB2BP CLDN1 MBOAT2
YWHAB ETS1 COTL1 WIF1 IRF6 CLTB NEFH QRFPR DCBLD2 MRPL30P1 STK24P1 RPL7AP28 EEF1A1P1 SLITRK6 ZNF878 GABRA5 PRKCQ ANXA2P3 WNT7A IFT52 PALM2AKAP2 KRT19 RIPPLY2 TUBAL3 SIX1
TBX18 ADRB2 ESX1 ANKRD65 PPIAP9 NKX1-2 CDS1 GPR87 RP11-83M16.3 HNRNPA1P8 GS1-44D20.1 S100A2 LRATD1 HMOX2 EPHB2 KRT19P1 GYG1P1 PHYHIPL DSC3 TGFA CPNE4 EMB DNAJC5 TNS4 PNLIPRP3
SHROOM2 RPSAP52 OR2W3 KLRG2 PTBP3 ANXA8 ACOT7 PTHLH KRT6A HSPE1P3 RP11-478C6.6 CDK15 CRYBG1 ZNF732 AC005336.4 C18orf54 FBXL21P YWHAQ KRTAP2-3 XDH GPRIN2 PTPRZ1 ELAVL2 HMGA2 NXN
BNIP3P4 BNIP3P17 ZFP36L1 ZNF518B ARHGAP29 ARHGEF35 FRMD6 TOMM22 ALOXE3 CPOX CYP2J2 YWHAH GAPDHP38 LRRC10B GCNT1 HNRNPUL2 LAMA3 ENTPD6 NCEH1 PRR18 HTR1B ACTBL2 RP11-420K14.3 LAD1 PCDHAC1
